microRNA set: Chronic myelogenous leukemia
Species: Homo sapiens
Database: miEAA, MNDR precursor

microRNAs (26):
hsa-mir-10a, hsa-mir-126, hsa-mir-130a, hsa-mir-146a, hsa-mir-150, hsa-mir-151a, hsa-mir-155, hsa-mir-16-1, hsa-mir-17, hsa-mir-18a, hsa-mir-19a, hsa-mir-205, hsa-mir-20a, hsa-mir-21, hsa-mir-2278, hsa-mir-26a-1, hsa-mir-27a, hsa-mir-30e, hsa-mir-31, hsa-mir-326, hsa-mir-424, hsa-mir-451a, hsa-mir-564, hsa-mir-570, hsa-mir-574,
hsa-mir-96
